# mmu-miR-27b-5p

Organism: Mus musculus
Source: RegNetwork

Targets (11):
- Tagap1 (T cell activation GTPase activating protein 1)
- Prkra (protein kinase, interferon inducible double stranded RNA dependent activator)
- Cul2 (cullin 2)
- Crh (corticotropin releasing hormone)
- Nrcam (neuronal cell adhesion molecule)
- Glipr1l2 (GLI pathogenesis-related 1 like 2)
- Rcvrn (recoverin)
- Ihh (Indian hedgehog)
- Ttc14 (tetratricopeptide repeat domain 14)
- Prpsap2 (phosphoribosyl pyrophosphate synthetase-associated protein 2)
- AI593442 (expressed sequence AI593442)
